# uridine nucleosidase activity

Organism: Aspergillus nidulans FGSC A4
Source: Gene Ontology annotations
Aspect: molecular function
Evidence codes: IBA biological aspect of ancestor

Catalysis of the reaction: H2O + uridine = ribofuranose + uracil.

Genes annotated directly (1):
- ANIA_01115 (putative nucleoside hydrolase): enables, IBA

Identifier: GO:0045437
Synonyms: uridine hydrolase activity
Parent terms: is a ribosylpyrimidine nucleosidase activity
